GO term: smooth muscle cell-matrix adhesion
Species: Rattus norvegicus
Database: Gene Ontology annotations
Description: The binding of a smooth muscle cell to the extracellular matrix via adhesion molecules.
Identifier: GO:0061302
Parent terms: is a cell-matrix adhesion
Aspect: biological process
Evidence codes: ISO sequence orthology; ISS sequence or structural similarity

Genes annotated directly (2):
- Ddr1 (discoidin domain receptor tyrosine kinase 1): involved in, ISS; ISO
- Vtn (vitronectin): involved in, ISO
